GO term: oligopeptidase activity
Species: Macaca mulatta
Database: Gene Ontology annotations
Description: Catalysis of the hydrolysis of a peptide bond in an oligopeptide, i.e. a molecule containing a small number (2 to 20) of amino acid residues connected by peptide bonds.
Identifier: GO:0070012
Parent terms: is a endopeptidase activity
Aspect: molecular function
Evidence codes: IBA biological aspect of ancestor

Genes annotated directly (1):
- PREP (prolyl endopeptidase): enables, IBA
